FOXA3 (forkhead box A3)
Homo sapiens, ChEA3 tissue library, urinary

Content: genes co-expressed with the factor in samples of this tissue

Co-expressed genes (300):
FAM131B, CRYGEP, DNMT3B, SEPHS1, CAMKV, RND2, SYNDIG1L, CPNE9, CCKBR, USP44, HSP90AB1, POLR3G, GH2, TRIM71, GET1P1, CNMD, SOX2, VRTN, CACNG7, L1TD1, GPR19, FGFBP3, CRIPTO, HES3, CCDC63,
CFAP95, DPPA5, OTX2, SLC7A3, GYG2, LIN28A, PPM1J, C1orf94, MSX2P1, ADD2, POU5F1, CRYBA4, RP11-640N20.6, SALL2, CYP2A13, GUCA1A, OPTC, ZSCAN10, CENPH, ANOS1, NANOGP8, SLC27A6, RP11-554D14.2, FEZF1, GPC4,
RP11-277E18.2, RIMS3, UCMA, IGFBPL1, NR6A1, STK26, NLGN4X, HCN4, TERF1, PHC1, GPR176, RP5-1155K23.4, PMEL, SYT6, GABRA5, ZFP42, NKAIN1, HNRNPA1, RIT2, RMI2, CUZD1, C13orf42, HAPLN4, IGSF1, TAFA4,
GARIN1B, SLC2A3, GABRB3, CENPVL1, RP11-141O19.1, AASS, ZDHHC22, RP11-364B14.3, MAD2L2, NAP1L3, AP1S2, LRRN1, HLA-DPA3, TMEM121B, LRAT, RPL39L, C5orf47, ZC4H2, C19orf84, KIF5A, PTPRZ1, CYP26A1, UNG, LRIG1, RP11-359E7.3,
FOXH1, GRPR, GPM6B, DAZL, TUNAR, SEPTIN3, LHFPL1, SLC16A1, MSH2, KRTAP13-4, CRABP1, CIB2, DPPA4, ACAT2, CLPSL2, RP11-486M3.3, CHGA, RP11-547M24.1, PLA2G3, WDHD1, RP11-320A16.1, TMEM151B, GLS2, NKX1-2, GFY,
NUDT10, CCDC92B, UGP2, CDCA7L, APELA, FKBP1B, BUB1B, MEGF10, GPR139, PSIP1, ZIC3, RP11-114H24.2, AKAP14, NELL2, PAICS, PROKR1, MRPL10, SNCB, NLN, BUB1, HTR1A, GRID2, HSPE1-MOB4, MTA3, NAP1L2,
PHF5A, VN1R46P, PPP1CC, TUBB, BNIP3P9, PCYT1B, CHRNA9, PUDP, MSANTD3-TMEFF1, OR52A1, CTD-2537I9.19, CDC25C, PKIB, ERH, RNASEH1P1, ENOPH1, CTPS2, NUDT11, PPIL1, CTD-2561J22.3, GTF2E1, LRRK1, EIF4E1B, SV2A, CYP2S1,
PHC1P1, RPA1, RAB39B, RIMS4, RP11-350D17.3, ANO10, SET, HTR3A, NUP54, SINHCAF, PRIM1, CCNB1IP1, IGF2BP3, TAFA3, ECEL1P2, PABPC1L2B, FAM209B, TMEM74, AKIRIN1, ARHGAP19, BOD1, TRBV26OR9-2, MND1, ECEL1P1, PDYN,
VAT1L, ZBTB9, CA11, NALF2, ASB12, ACTL6B, PDZD4, HNRNPC, GLT1D1, VRK1, OLFM2, HAUS1, TMEM132B, RTN4IP1, BTF3L4P2, MPP2, PRPS1, CCNG1, NCAN, WSCD1, RBPMS2, CCNB2, ORC1, DLGAP5, SFRP1,
TEX13B, NPM1, NUP93, PLAAT5, ARID3B, PSAT1, AGPAT5, RPS3A, M1AP, DSCC1, TUBB2B, MRPL45, TNFRSF8, TESMIN, CKS1B, LINGO2, SF3A3, ATIC, SKA3, HSDL1, RUMY2, TENT5B, DHFRP1, SAE1, RAN,
TRIM37, RP11-423H2.1, HSD17B4, ART5, OR52N2, WBP11, RP11-478C6.5, CACNG5, CENPU, PHGDH, ZWILCH, CATSPER4, CRYBB1, STRAP, KIF2C, FDFT1, PPAT, PPT1, RHNO1, PSMD10, CDC6, CCNA2, DEPDC1B, SYT3, CCDC172,
PTPN5, CEBPZ, MASTL, PTTG1, IMPDH2, HAUS4, THYN1, HHLA1, CST11, TRIM36, CCNJ, RLN2, RAD51AP1, PIMREG, SLC29A1, VASH2, FTLP12, ZIC2, SUPT16H, ABCB10P1, MED20, DPYSL3, SNRPN, WNT8A, ORC3
